Organism: Mus musculus
Source: Gene Ontology annotations
Aspect: biological process
Evidence codes: IEA electronic annotation; IMP mutant phenotype; ISO sequence orthology; ISS sequence or structural similarity

Genes annotated directly (8):
- Atrx (ATRX, chromatin remodeler): involved in, IMP PMID:24651726
- Blm (Bloom syndrome, RecQ like helicase): involved in, ISS; ISO
- Ddx11 (DEAD/H box helicase 11): involved in, ISS
- Nscme3l (NSE3 homolog, SMC5-SMC6 complex component like): involved in, ISO
- Nsmce3 (NSE3 homolog, SMC5-SMC6 complex component): involved in, ISS; ISO
- Rad51 (RAD51 recombinase): acts upstream of or within, IMP PMID:22778135
- Rnf4 (ring finger protein 4): involved in, ISO
- Trex1 (three prime repair exonuclease 1): acts upstream of or within, IMP PMID:18045533

Genes annotated directly: involved in, ISS; IEA; ISO (5):
Ddi1 Ddi2 Rtf2 Spidr Timeless

GO term: cellular response to hydroxyurea
Any process that results in a change in state or activity of a cell (in terms of movement, secretion, enzyme production, gene expression, etc.) as a result of a hydroxyurea stimulus.
Identifier: GO:0072711
Synonyms: cellular response to HU
Parent terms: is a response to hydroxyurea; is a cellular response to nitrogen compound
